Organism: Homo sapiens
Source: miEAA, GO Annotations indirect mature

microRNAs (33):
hsa-miR-1182, hsa-miR-1207-5p, hsa-miR-1226-3p, hsa-miR-1255a, hsa-miR-1255b-5p, hsa-miR-1266-5p, hsa-miR-138-5p, hsa-miR-143-3p, hsa-miR-181a-5p, hsa-miR-193b-3p, hsa-miR-197-3p, hsa-miR-206, hsa-miR-3064-5p, hsa-miR-3161, hsa-miR-335-5p, hsa-miR-346, hsa-miR-3605-5p, hsa-miR-3620-3p, hsa-miR-3682-3p, hsa-miR-422a, hsa-miR-4323, hsa-miR-4712-3p, hsa-miR-4733-3p, hsa-miR-4758-3p, hsa-miR-4770,
hsa-miR-498-5p, hsa-miR-512-5p, hsa-miR-532-5p, hsa-miR-6088, hsa-miR-6740-3p, hsa-miR-6760-3p, hsa-miR-6776-3p, hsa-miR-7112-3p

microRNA set: RNA-dependent RNA polymerase activity (GO:0003968)
